# spondylocostal dysostosis 7

Organism: Rattus norvegicus
Source: Alliance of Genome Resources disease annotations
Evidence codes: IEA electronic annotation

A spondylocostal dysostosis characterized by severe rib and vertebral malformations, which may result in lethal respiratory compromise that has material basis in homozygous mutation in the DMRT2 gene on chromosome 9p24.

Associated genes (1):
- Dmrt2 (doublesex and mab-3 related transcription factor 2): implicated via orthology, IEA based on DMRT2 (Hsa)

Identifier: DOID:0061255
Synonyms: SCDO7; SPONDYLOCOSTAL DYSOSTOSIS 7, AUTOSOMAL RECESSIVE
Parent terms: is a Spondylocostal Dysostosis, Autosomal Recessive
